# positive regulation of viral budding via host ESCRT complex

Organism: Macaca mulatta
Source: Gene Ontology annotations
Aspect: biological process
Evidence codes: IEA electronic annotation

Any process that activates or increases the frequency, rate or extent of viral budding via host ESCRT complex.

Genes annotated directly (2):
- VPS37B (VPS37B subunit of ESCRT-I): involved in, IEA
- TSG101 (tumor susceptibility 101): involved in, IEA

Identifier: GO:1903774
Synonyms: up regulation of viral budding via host ESCRT complex; up-regulation of viral budding via host ESCRT complex; upregulation of viral budding via host ESCRT complex
Parent terms: is a regulation of viral budding via host ESCRT complex; is a positive regulation of viral life cycle
Regulates: positively regulates viral budding via host ESCRT complex
